microRNA set: central nervous system development (GO:0007417)
Species: Homo sapiens
Database: miEAA, GO Annotations indirect mature

microRNAs (1182):
hsa-miR-372-3p, hsa-miR-6134, hsa-miR-4653-3p, hsa-miR-2054, hsa-miR-342-5p, hsa-miR-4719, hsa-miR-522-5p, hsa-miR-514b-3p, hsa-miR-6502-3p, hsa-miR-1972, hsa-miR-205-5p, hsa-miR-6133, hsa-miR-4704-5p, hsa-miR-3180, hsa-miR-1587, hsa-miR-1262, hsa-miR-339-5p, hsa-miR-148a-5p, hsa-miR-6796-3p, hsa-miR-582-5p, hsa-miR-10b-3p, hsa-miR-129-5p, hsa-miR-892a, hsa-miR-1281, hsa-miR-1-3p,
hsa-miR-548a-3p, hsa-miR-595, hsa-miR-4484, hsa-miR-1258, hsa-miR-6758-3p, hsa-miR-6841-3p, hsa-miR-939-3p, hsa-miR-4646-3p, hsa-miR-4293, hsa-miR-449b-5p, hsa-miR-6776-5p, hsa-miR-485-5p, hsa-miR-200c-5p, hsa-miR-365b-5p, hsa-miR-4632-3p, hsa-miR-4512, hsa-miR-3202, hsa-miR-5580-5p, hsa-miR-4796-3p, hsa-miR-5588-3p, hsa-miR-4430, hsa-miR-8062, hsa-miR-302a-3p, hsa-miR-30b-5p, hsa-miR-6821-3p,
hsa-miR-940, hsa-miR-3194-3p, hsa-miR-3675-3p, hsa-miR-499b-5p, hsa-miR-147a, hsa-miR-548z, hsa-miR-6893-5p, hsa-miR-518a-5p, hsa-miR-10b-5p, hsa-miR-6083, hsa-miR-4775, hsa-miR-3620-5p, hsa-miR-302b-5p, hsa-miR-363-3p, hsa-miR-4537, hsa-miR-4454, hsa-miR-5692a, hsa-miR-676-5p, hsa-miR-629-3p, hsa-miR-30e-3p, hsa-miR-6074, hsa-miR-4516, hsa-miR-6885-3p, hsa-miR-548s, hsa-miR-214-3p,
hsa-miR-129-2-3p, hsa-miR-3135b, hsa-miR-6778-3p, hsa-miR-4742-5p, hsa-miR-513b-3p, hsa-miR-6867-5p, hsa-miR-3191-3p, hsa-miR-545-5p, hsa-miR-518c-3p, hsa-miR-6791-3p, hsa-miR-6881-3p, hsa-miR-6856-5p, hsa-miR-135b-5p, hsa-miR-31-5p, hsa-miR-4668-5p, hsa-miR-548an, hsa-miR-454-3p, hsa-miR-3916, hsa-let-7i-5p, hsa-miR-6880-5p, hsa-miR-6836-3p, hsa-miR-532-3p, hsa-miR-148a-3p, hsa-miR-331-3p, hsa-miR-3924,
hsa-miR-4494, hsa-miR-6720-5p, hsa-miR-211-5p, hsa-miR-544b, hsa-miR-365a-3p, hsa-miR-6756-5p, hsa-miR-3681-5p, hsa-miR-135a-5p, hsa-miR-5581-5p, hsa-miR-6512-5p, hsa-miR-5582-3p, hsa-miR-3658, hsa-miR-3911, hsa-miR-922, hsa-miR-4671-3p, hsa-miR-5585-3p, hsa-miR-1224-5p, hsa-miR-29c-3p, hsa-miR-744-5p, hsa-miR-4686, hsa-miR-1305, hsa-miR-215-5p, hsa-miR-425-5p, hsa-miR-203a-3p, hsa-miR-30a-3p,
hsa-miR-1470, hsa-miR-5193, hsa-miR-563, hsa-miR-383-3p, hsa-miR-5187-5p, hsa-miR-6077, hsa-miR-627-3p, hsa-miR-924, hsa-miR-432-5p, hsa-miR-4725-3p, hsa-miR-4747-3p, hsa-miR-6856-3p, hsa-miR-10a-5p, hsa-miR-3662, hsa-miR-191-5p, hsa-miR-4784, hsa-miR-652-3p, hsa-miR-6818-3p, hsa-miR-6771-5p, hsa-miR-361-3p, hsa-miR-4251, hsa-miR-423-5p, hsa-miR-4747-5p, hsa-miR-6727-3p, hsa-miR-182-5p,
hsa-miR-4469, hsa-miR-371a-5p, hsa-miR-6894-5p, hsa-miR-3646, hsa-miR-197-3p, hsa-miR-4649-3p, hsa-miR-556-3p, hsa-miR-5701, hsa-miR-6737-3p, hsa-miR-7844-5p, hsa-miR-4691-3p, hsa-miR-548bb-3p, hsa-miR-373-3p, hsa-miR-5572, hsa-miR-3689d, hsa-miR-576-5p, hsa-miR-3686, hsa-miR-1225-5p, hsa-miR-6772-3p, hsa-miR-184, hsa-miR-302d-3p, hsa-miR-527, hsa-miR-105-5p, hsa-miR-4763-3p, hsa-miR-145-5p,
hsa-miR-34a-3p, hsa-miR-7111-3p, hsa-miR-98-5p, hsa-miR-6826-5p, hsa-miR-4685-3p, hsa-miR-520d-5p, hsa-miR-6809-3p, hsa-miR-302f, hsa-miR-624-5p, hsa-miR-4768-3p, hsa-miR-6875-5p, hsa-miR-3180-3p, hsa-miR-5007-5p, hsa-miR-6741-3p, hsa-miR-4690-3p, hsa-miR-502-3p, hsa-miR-6879-3p, hsa-miR-6779-3p, hsa-miR-3619-3p, hsa-miR-6849-5p, hsa-miR-4695-3p, hsa-miR-497-3p, hsa-miR-548l, hsa-miR-5688, hsa-miR-526b-5p,
hsa-miR-27b-3p, hsa-miR-1246, hsa-miR-8080, hsa-miR-4692, hsa-miR-6780a-5p, hsa-miR-4252, hsa-miR-137-3p, hsa-miR-299-3p, hsa-miR-495-3p, hsa-miR-6783-3p, hsa-miR-4714-5p, hsa-miR-550a-3p, hsa-miR-29a-3p, hsa-miR-25-3p, hsa-miR-663b, hsa-miR-548x-5p, hsa-miR-4514, hsa-miR-3185, hsa-miR-4478, hsa-miR-7154-3p, hsa-miR-329-3p, hsa-miR-486-5p, hsa-miR-15b-5p, hsa-miR-6818-5p, hsa-miR-4797-5p,
hsa-miR-6507-5p, hsa-miR-4778-5p, hsa-miR-514a-3p, hsa-miR-642a-5p, hsa-miR-4267, hsa-miR-523-5p, hsa-miR-4652-3p, hsa-miR-3975, hsa-miR-4697-5p, hsa-miR-4694-5p, hsa-miR-5003-5p, hsa-miR-4695-5p, hsa-miR-3180-5p, hsa-miR-5011-5p, hsa-miR-4734, hsa-miR-4781-3p, hsa-miR-548o-3p, hsa-miR-449a, hsa-miR-6811-3p, hsa-miR-337-3p, hsa-miR-770-5p, hsa-miR-2682-3p, hsa-miR-6895-3p, hsa-miR-562, hsa-miR-6865-3p,
hsa-miR-149-3p, hsa-miR-541-5p, hsa-miR-4755-3p, hsa-miR-125b-5p, hsa-miR-3620-3p, hsa-miR-6516-5p, hsa-miR-4761-5p, hsa-miR-5006-3p, hsa-miR-4705, hsa-miR-107, hsa-miR-371a-3p, hsa-miR-3157-5p, hsa-miR-92a-1-5p, hsa-miR-3125, hsa-miR-670-3p, hsa-miR-106b-3p, hsa-miR-5685, hsa-miR-519e-3p, hsa-miR-23b-3p, hsa-miR-3145-3p, hsa-miR-4755-5p, hsa-miR-548g-5p, hsa-miR-6842-3p, hsa-miR-149-5p, hsa-miR-718,
hsa-miR-150-5p, hsa-miR-155-5p, hsa-miR-518a-3p, hsa-miR-759, hsa-miR-492, hsa-miR-96-5p, hsa-miR-5197-5p, hsa-miR-3064-5p, hsa-miR-6842-5p, hsa-miR-3915, hsa-miR-649, hsa-miR-301a-3p, hsa-miR-6875-3p, hsa-miR-92b-3p, hsa-miR-4700-5p, hsa-miR-1976, hsa-miR-4423-3p, hsa-miR-30e-5p, hsa-miR-1296-3p, hsa-miR-2467-3p, hsa-miR-1237-3p, hsa-miR-6772-5p, hsa-miR-383-5p, hsa-miR-106b-5p, hsa-miR-9-3p,
hsa-miR-4467, hsa-miR-331-5p, hsa-miR-92b-5p, hsa-miR-653-5p, hsa-miR-3137, hsa-miR-6884-5p, hsa-miR-5692c, hsa-miR-4272, hsa-miR-4746-3p, hsa-miR-548av-3p, hsa-miR-4289, hsa-miR-3132, hsa-miR-4290, hsa-miR-514a-5p, hsa-miR-4689, hsa-miR-628-5p, hsa-miR-889-5p, hsa-miR-3121-3p, hsa-miR-7108-5p, hsa-miR-3689a-3p, hsa-miR-3171, hsa-miR-452-3p, hsa-miR-4724-5p, hsa-miR-5584-5p, hsa-miR-376b-3p,
hsa-miR-190a-3p, hsa-miR-5089-5p, hsa-miR-130b-3p, hsa-miR-1469, hsa-miR-6838-5p, hsa-let-7a-5p, hsa-miR-7157-3p, hsa-miR-384, hsa-miR-3121-5p, hsa-miR-583, hsa-miR-6823-5p, hsa-miR-526a-5p, hsa-miR-6834-5p, hsa-miR-4263, hsa-miR-296-3p, hsa-let-7c-5p, hsa-miR-8071, hsa-miR-548ac, hsa-miR-548n, hsa-miR-216b-5p, hsa-miR-376a-5p, hsa-miR-106a-3p, hsa-miR-548ae-3p, hsa-miR-3960, hsa-miR-6845-3p,
hsa-miR-6088, hsa-miR-373-5p, hsa-miR-664a-3p, hsa-miR-6809-5p, hsa-miR-133b, hsa-miR-5001-3p, hsa-miR-7977, hsa-miR-642b-5p, hsa-miR-6829-3p, hsa-miR-5100, hsa-miR-513a-3p, hsa-miR-3692-5p, hsa-miR-382-5p, hsa-miR-4782-3p, hsa-miR-579-3p, hsa-miR-210-3p, hsa-miR-526b-3p, hsa-miR-324-3p, hsa-miR-1914-5p, hsa-miR-574-5p, hsa-miR-122-3p, hsa-miR-4638-5p, hsa-miR-607, hsa-miR-132-3p, hsa-miR-4287,
hsa-miR-18a-5p, hsa-miR-4505, hsa-miR-3973, hsa-miR-1909-3p, hsa-miR-6837-3p, hsa-miR-3126-5p, hsa-miR-127-5p, hsa-miR-7850-5p, hsa-miR-6165, hsa-miR-3913-5p, hsa-miR-5696, hsa-miR-497-5p, hsa-miR-6854-5p, hsa-miR-6844, hsa-miR-543, hsa-miR-6808-5p, hsa-miR-5703, hsa-miR-760, hsa-miR-9-5p, hsa-miR-550b-3p, hsa-miR-302c-3p, hsa-miR-520b-3p, hsa-miR-17-5p, hsa-miR-3934-5p, hsa-miR-30c-5p,
hsa-miR-197-5p, hsa-miR-6511b-3p, hsa-miR-6512-3p, hsa-miR-6789-3p, hsa-miR-3184-3p, hsa-miR-548az-5p, hsa-miR-548j-3p, hsa-miR-200a-5p, hsa-miR-5691, hsa-miR-1229-3p, hsa-miR-4433a-3p, hsa-miR-505-3p, hsa-miR-1267, hsa-miR-6816-5p, hsa-miR-4268, hsa-miR-193b-3p, hsa-miR-4538, hsa-miR-1468-3p, hsa-miR-8084, hsa-miR-17-3p, hsa-miR-519a-5p, hsa-miR-6731-5p, hsa-miR-4645-3p, hsa-miR-520c-3p, hsa-miR-198,
hsa-miR-20a-5p, hsa-miR-192-3p, hsa-miR-548c-3p, hsa-miR-3161, hsa-miR-6130, hsa-miR-4635, hsa-miR-7973, hsa-miR-3115, hsa-miR-3689b-3p, hsa-miR-885-5p, hsa-miR-548aa, hsa-miR-4726-5p, hsa-miR-1266-5p, hsa-let-7a-2-3p, hsa-miR-3144-3p, hsa-miR-30c-2-3p, hsa-miR-504-5p, hsa-miR-6760-3p, hsa-miR-6502-5p, hsa-miR-877-3p, hsa-miR-4260, hsa-miR-518f-3p, hsa-miR-4650-5p, hsa-miR-4731-5p, hsa-miR-6749-3p,
hsa-miR-5589-3p, hsa-miR-4772-5p, hsa-miR-144-3p, hsa-miR-30b-3p, hsa-miR-4709-5p, hsa-miR-6828-5p, hsa-miR-8072, hsa-miR-4324, hsa-miR-27a-3p, hsa-miR-4798-3p, hsa-miR-6883-5p, hsa-miR-1236-3p, hsa-miR-6124, hsa-miR-3160-5p, hsa-miR-143-3p, hsa-miR-510-3p, hsa-miR-8085, hsa-miR-302d-5p, hsa-miR-219a-5p, hsa-miR-3908, hsa-miR-130a-3p, hsa-miR-4720-3p, hsa-miR-3941, hsa-miR-489-3p, hsa-let-7b-5p,
hsa-miR-6873-5p, hsa-miR-93-5p, hsa-miR-8076, hsa-miR-129-1-3p, hsa-miR-548aw, hsa-miR-1283, hsa-miR-24-3p, hsa-miR-3622b-3p, hsa-miR-4418, hsa-miR-6828-3p, hsa-miR-130a-5p, hsa-miR-181c-5p, hsa-miR-335-5p, hsa-miR-520a-3p, hsa-miR-767-3p, hsa-miR-7702, hsa-miR-7856-5p, hsa-miR-4437, hsa-miR-4667-5p, hsa-miR-642b-3p, hsa-miR-1205, hsa-miR-202-5p, hsa-miR-6781-3p, hsa-miR-525-5p, hsa-miR-4790-3p,
hsa-miR-1471, hsa-miR-328-3p, hsa-miR-4488, hsa-miR-133a-3p, hsa-miR-5002-5p, hsa-miR-4733-5p, hsa-miR-758-3p, hsa-miR-1229-5p, hsa-miR-519a-3p, hsa-miR-4329, hsa-miR-584-5p, hsa-miR-1256, hsa-miR-548au-3p, hsa-miR-6847-3p, hsa-miR-6500-5p, hsa-miR-3151-3p, hsa-miR-19b-3p, hsa-miR-6504-3p, hsa-miR-548ay-3p, hsa-miR-340-5p, hsa-miR-1236-5p, hsa-miR-4701-5p, hsa-miR-26a-5p, hsa-miR-6782-3p, hsa-miR-6073,
hsa-miR-214-5p, hsa-miR-603, hsa-miR-4458, hsa-miR-4279, hsa-miR-877-5p, hsa-miR-599, hsa-miR-3678-3p, hsa-miR-548h-3p, hsa-miR-3156-5p, hsa-miR-5589-5p, hsa-miR-1915-5p, hsa-miR-494-3p, hsa-miR-221-3p, hsa-miR-181b-2-3p, hsa-miR-410-3p, hsa-miR-6841-5p, hsa-miR-141-3p, hsa-miR-362-3p, hsa-miR-4455, hsa-miR-429, hsa-miR-195-5p, hsa-miR-488-3p, hsa-miR-8485, hsa-miR-3187-3p, hsa-miR-31-3p,
hsa-miR-4657, hsa-miR-3928-3p, hsa-miR-4770, hsa-miR-147b-3p, hsa-miR-499a-5p, hsa-miR-1343-3p, hsa-miR-1244, hsa-miR-4725-5p, hsa-miR-660-3p, hsa-miR-4786-5p, hsa-miR-6752-5p, hsa-miR-7157-5p, hsa-miR-5586-5p, hsa-miR-7110-3p, hsa-miR-5700, hsa-miR-26a-1-3p, hsa-miR-3666, hsa-miR-608, hsa-miR-18a-3p, hsa-miR-4722-5p, hsa-miR-6514-5p, hsa-miR-764, hsa-miR-431-5p, hsa-miR-320a-3p, hsa-miR-491-5p,
hsa-miR-376a-3p, hsa-miR-370-5p, hsa-miR-4524b-3p, hsa-miR-511-5p, hsa-miR-548aj-5p, hsa-miR-126-5p, hsa-miR-597-5p, hsa-miR-1323, hsa-miR-190b-5p, hsa-miR-2114-5p, hsa-miR-545-3p, hsa-miR-18b-5p, hsa-miR-6834-3p, hsa-miR-6784-3p, hsa-miR-7110-5p, hsa-miR-4678, hsa-miR-26b-5p, hsa-miR-551b-5p, hsa-miR-3606-5p, hsa-miR-498-5p, hsa-miR-4672, hsa-miR-548as-3p, hsa-miR-4481, hsa-miR-3139, hsa-miR-371b-3p,
hsa-miR-4453, hsa-miR-636, hsa-miR-4681, hsa-miR-4520-3p, hsa-miR-555, hsa-miR-520a-5p, hsa-miR-520e-3p, hsa-miR-5190, hsa-miR-6882-3p, hsa-miR-6089, hsa-miR-186-3p, hsa-miR-7160-3p, hsa-miR-6754-5p, hsa-miR-7159-3p, hsa-miR-6789-5p, hsa-miR-520h, hsa-miR-6851-5p, hsa-miR-186-5p, hsa-miR-544a, hsa-miR-301a-5p, hsa-miR-1208, hsa-miR-6884-3p, hsa-miR-3199, hsa-miR-1178-5p, hsa-miR-6887-3p,
hsa-miR-522-3p, hsa-miR-324-5p, hsa-miR-4753-3p, hsa-miR-548am-3p, hsa-miR-548e-3p, hsa-miR-570-3p, hsa-miR-3672, hsa-miR-302b-3p, hsa-miR-6761-5p, hsa-miR-100-3p, hsa-miR-4699-3p, hsa-miR-140-3p, hsa-miR-939-5p, hsa-miR-4732-3p, hsa-miR-8087, hsa-miR-4674, hsa-miR-3144-5p, hsa-miR-21-5p, hsa-miR-3128, hsa-miR-515-3p, hsa-miR-1276, hsa-miR-6746-5p, hsa-miR-6832-3p, hsa-miR-548ap-3p, hsa-miR-4450,
hsa-miR-6080, hsa-miR-450a-1-3p, hsa-miR-6864-3p, hsa-miR-6715b-5p, hsa-miR-200a-3p, hsa-miR-5093, hsa-miR-1322, hsa-miR-6742-3p, hsa-miR-6852-5p, hsa-miR-103a-3p, hsa-miR-494-5p, hsa-miR-6805-3p, hsa-miR-19a-3p, hsa-miR-196a-5p, hsa-miR-449b-3p, hsa-miR-520g-5p, hsa-miR-609, hsa-miR-211-3p, hsa-let-7e-5p, hsa-miR-6780b-5p, hsa-miR-124-3p, hsa-miR-4524a-3p, hsa-miR-4520-5p, hsa-miR-152-3p, hsa-miR-6788-5p,
hsa-miR-548t-5p, hsa-miR-6878-5p, hsa-miR-3201, hsa-miR-455-3p, hsa-miR-5581-3p, hsa-miR-1252-3p, hsa-miR-3664-3p, hsa-miR-3942-3p, hsa-miR-5197-3p, hsa-miR-4640-5p, hsa-miR-4768-5p, hsa-miR-584-3p, hsa-miR-1252-5p, hsa-miR-4698, hsa-miR-509-5p, hsa-miR-30a-5p, hsa-miR-6870-3p, hsa-miR-326, hsa-miR-25-5p, hsa-miR-3196, hsa-miR-524-5p, hsa-miR-4709-3p, hsa-miR-519d-3p, hsa-miR-3618, hsa-miR-655-5p,
hsa-miR-550b-2-5p, hsa-miR-6814-5p, hsa-miR-3940-3p, hsa-miR-6504-5p, hsa-miR-218-5p, hsa-miR-7160-5p, hsa-miR-519b-5p, hsa-miR-744-3p, hsa-miR-1203, hsa-miR-23a-3p, hsa-miR-7151-3p, hsa-miR-6736-3p, hsa-miR-7853-5p, hsa-miR-887-5p, hsa-miR-146b-5p, hsa-miR-610, hsa-miR-4435, hsa-miR-223-3p, hsa-miR-6868-3p, hsa-miR-5695, hsa-miR-204-5p, hsa-miR-4261, hsa-miR-512-3p, hsa-miR-1911-5p, hsa-miR-3913-3p,
hsa-miR-7114-3p, hsa-miR-23a-5p, hsa-miR-6762-5p, hsa-miR-4328, hsa-miR-4292, hsa-miR-548f-3p, hsa-miR-3150a-3p, hsa-miR-3652, hsa-miR-3159, hsa-miR-7161-5p, hsa-miR-3173-3p, hsa-miR-7108-3p, hsa-miR-320b, hsa-miR-590-3p, hsa-miR-1292-3p, hsa-miR-4311, hsa-miR-1269a, hsa-miR-30d-3p, hsa-miR-1301-5p, hsa-miR-553, hsa-miR-6760-5p, hsa-miR-34c-5p, hsa-miR-4302, hsa-miR-4789-3p, hsa-miR-202-3p,
hsa-miR-6765-3p, hsa-miR-4420, hsa-miR-155-3p, hsa-miR-1291, hsa-miR-4753-5p, hsa-miR-1303, hsa-miR-588, hsa-miR-30d-5p, hsa-miR-4801, hsa-miR-5580-3p, hsa-miR-153-3p, hsa-miR-4270, hsa-miR-6716-5p, hsa-miR-4743-3p, hsa-miR-4742-3p, hsa-miR-4517, hsa-miR-3119, hsa-miR-3622b-5p, hsa-miR-3688-3p, hsa-miR-1913, hsa-miR-592, hsa-miR-200c-3p, hsa-miR-4428, hsa-miR-148b-3p, hsa-miR-23b-5p,
hsa-miR-6125, hsa-miR-7162-3p, hsa-miR-4712-5p, hsa-miR-623, hsa-miR-1273h-5p, hsa-miR-345-3p, hsa-miR-4710, hsa-miR-182-3p, hsa-miR-664b-3p, hsa-miR-6513-3p, hsa-miR-501-3p, hsa-miR-193a-3p, hsa-miR-5195-3p, hsa-miR-367-5p, hsa-miR-5010-3p, hsa-miR-892c-5p, hsa-miR-335-3p, hsa-miR-216b-3p, hsa-miR-3689c, hsa-miR-6810-5p, hsa-miR-6891-5p, hsa-miR-29b-3p, hsa-miR-586, hsa-miR-518b, hsa-miR-3148,
hsa-miR-4745-5p, hsa-miR-496, hsa-miR-4707-3p, hsa-miR-1207-5p, hsa-miR-1301-3p, hsa-miR-1227-5p, hsa-miR-451b, hsa-miR-567, hsa-miR-26a-2-3p, hsa-miR-338-5p, hsa-miR-708-5p, hsa-miR-1200, hsa-miR-4520-2-3p, hsa-miR-511-3p, hsa-miR-4670-3p, hsa-miR-338-3p, hsa-miR-8055, hsa-miR-32-5p, hsa-miR-330-3p, hsa-miR-539-5p, hsa-miR-942-5p, hsa-miR-484, hsa-miR-6791-5p, hsa-miR-128-3p, hsa-miR-6822-5p,
hsa-miR-2052, hsa-miR-5787, hsa-miR-199b-5p, hsa-miR-101-3p, hsa-miR-3616-3p, hsa-miR-3163, hsa-miR-6805-5p, hsa-miR-3117-3p, hsa-miR-4667-3p, hsa-miR-4530, hsa-miR-505-5p, hsa-miR-6734-5p, hsa-miR-887-3p, hsa-miR-4262, hsa-miR-5003-3p, hsa-miR-20a-3p, hsa-miR-4529-3p, hsa-miR-1253, hsa-miR-5692b, hsa-miR-503-5p, hsa-miR-2355-3p, hsa-miR-6836-5p, hsa-miR-27a-5p, hsa-miR-6824-5p, hsa-miR-6507-3p,
hsa-miR-548t-3p, hsa-miR-6858-5p, hsa-miR-5586-3p, hsa-miR-766-5p, hsa-miR-619-5p, hsa-miR-3680-5p, hsa-miR-1324, hsa-miR-873-5p, hsa-miR-519c-3p, hsa-miR-4653-5p, hsa-miR-6758-5p, hsa-miR-3182, hsa-miR-518d-3p, hsa-miR-548ah-3p, hsa-miR-4745-3p, hsa-miR-5186, hsa-miR-297, hsa-miR-367-3p, hsa-miR-146a-3p, hsa-miR-222-3p, hsa-miR-424-5p, hsa-miR-4518, hsa-miR-365a-5p, hsa-miR-6501-3p, hsa-miR-9500,
hsa-miR-548at-3p, hsa-miR-455-5p, hsa-miR-548az-3p, hsa-miR-2110, hsa-miR-6892-3p, hsa-miR-1238-3p, hsa-miR-345-5p, hsa-miR-6895-5p, hsa-miR-6779-5p, hsa-miR-6747-3p, hsa-miR-3150b-3p, hsa-miR-2278, hsa-miR-506-5p, hsa-miR-16-5p, hsa-miR-221-5p, hsa-miR-21-3p, hsa-miR-504-3p, hsa-miR-217-5p, hsa-miR-6515-3p, hsa-miR-3175, hsa-miR-604, hsa-miR-944, hsa-miR-3613-5p, hsa-miR-181a-5p, hsa-miR-4795-3p,
hsa-miR-1287-5p, hsa-miR-4633-3p, hsa-miR-4662a-5p, hsa-miR-8089, hsa-miR-6715a-3p, hsa-miR-676-3p, hsa-miR-92a-3p, hsa-miR-6866-5p, hsa-miR-508-5p, hsa-miR-5583-3p, hsa-miR-6509-3p, hsa-miR-6750-5p, hsa-miR-372-5p, hsa-miR-6820-5p, hsa-miR-1285-5p, hsa-miR-3200-5p, hsa-miR-4731-3p, hsa-miR-4438, hsa-miR-642a-3p, hsa-miR-3133, hsa-miR-6728-3p, hsa-miR-548ad-3p, hsa-let-7g-3p, hsa-miR-4789-5p, hsa-miR-1248,
hsa-miR-6849-3p, hsa-miR-6782-5p, hsa-miR-520d-3p, hsa-miR-4433b-5p, hsa-miR-142-5p, hsa-miR-375-3p, hsa-miR-6862-3p, hsa-miR-4659b-3p, hsa-miR-483-5p, hsa-miR-6783-5p, hsa-miR-6825-5p, hsa-miR-34c-3p, hsa-miR-885-3p, hsa-miR-1180-5p, hsa-miR-128-1-5p, hsa-miR-1827, hsa-miR-4724-3p, hsa-miR-216a-5p, hsa-miR-346, hsa-miR-1304-3p, hsa-miR-3152-3p, hsa-miR-4269, hsa-miR-6808-3p, hsa-miR-106a-5p, hsa-miR-520g-3p,
hsa-miR-6785-5p, hsa-miR-421, hsa-miR-3622a-3p, hsa-miR-6833-3p, hsa-miR-1245a, hsa-miR-500a-5p, hsa-let-7d-5p, hsa-miR-1250-5p, hsa-miR-4477b, hsa-miR-4295, hsa-miR-5008-3p, hsa-miR-548u, hsa-miR-2909, hsa-miR-1298-5p, hsa-miR-6873-3p, hsa-miR-6513-5p, hsa-miR-181b-3p, hsa-miR-6511a-3p, hsa-miR-4323, hsa-miR-502-5p, hsa-miR-4510, hsa-miR-548aj-3p, hsa-miR-651-3p, hsa-miR-1260b, hsa-miR-6857-5p,
hsa-miR-4684-5p, hsa-miR-6859-5p, hsa-miR-548e-5p, hsa-miR-4500, hsa-miR-4436b-5p, hsa-miR-4652-5p, hsa-miR-30c-1-3p, hsa-miR-4713-5p, hsa-miR-4491, hsa-miR-6755-5p, hsa-miR-638, hsa-miR-125a-3p, hsa-miR-193b-5p, hsa-miR-302e, hsa-miR-1343-5p, hsa-miR-450a-2-3p, hsa-miR-3140-3p, hsa-miR-6790-3p, hsa-miR-6766-3p, hsa-miR-652-5p, hsa-miR-4646-5p, hsa-miR-4497, hsa-miR-1226-5p, hsa-miR-1250-3p, hsa-miR-4485-5p,
hsa-miR-5681b, hsa-miR-4423-5p, hsa-miR-6847-5p, hsa-miR-140-5p, hsa-miR-658, hsa-miR-1227-3p, hsa-miR-1304-5p, hsa-miR-509-3-5p, hsa-miR-4297, hsa-miR-8052, hsa-miR-552-3p, hsa-miR-4729, hsa-miR-4533, hsa-miR-6888-3p, hsa-miR-8068, hsa-miR-4735-3p, hsa-miR-93-3p, hsa-miR-15a-5p, hsa-miR-7-5p, hsa-miR-3664-5p, hsa-miR-1306-5p, hsa-miR-615-3p, hsa-miR-1538, hsa-miR-423-3p, hsa-miR-4495,
hsa-miR-138-5p, hsa-miR-1225-3p, hsa-miR-520c-5p, hsa-miR-548x-3p, hsa-miR-4310, hsa-miR-6079, hsa-miR-4313, hsa-miR-4664-5p, hsa-miR-1296-5p, hsa-miR-6732-5p, hsa-miR-6763-5p, hsa-miR-6780a-3p, hsa-miR-487b-5p, hsa-miR-130b-5p, hsa-miR-5088-5p, hsa-miR-519c-5p, hsa-miR-765, hsa-miR-548aq-3p, hsa-miR-4708-5p, hsa-miR-3934-3p, hsa-miR-6792-5p, hsa-miR-6501-5p, hsa-miR-20b-5p, hsa-miR-7159-5p, hsa-miR-22-3p,
hsa-miR-3929, hsa-miR-643, hsa-miR-3685, hsa-miR-6811-5p, hsa-miR-6890-3p, hsa-miR-4651, hsa-miR-6845-5p, hsa-miR-3120-3p, hsa-miR-589-3p, hsa-miR-5699-3p, hsa-miR-6766-5p, hsa-miR-6871-5p, hsa-miR-4477a, hsa-miR-4276, hsa-miR-518f-5p, hsa-miR-181d-5p, hsa-miR-4696, hsa-miR-208a-3p, hsa-miR-4683, hsa-miR-5189-3p, hsa-miR-6768-3p, hsa-miR-4804-3p, hsa-miR-3140-5p, hsa-miR-3921, hsa-miR-7847-3p,
hsa-miR-653-3p, hsa-miR-4441, hsa-miR-128-2-5p, hsa-miR-296-5p, hsa-miR-616-5p, hsa-miR-4697-3p, hsa-miR-33b-3p, hsa-miR-1286, hsa-miR-3671, hsa-miR-2113, hsa-miR-4519, hsa-miR-6771-3p, hsa-miR-95-5p, hsa-miR-1197, hsa-miR-4479, hsa-miR-665, hsa-miR-4766-5p, hsa-miR-518d-5p, hsa-miR-4470, hsa-miR-1270, hsa-miR-4704-3p, hsa-miR-3122, hsa-miR-4531, hsa-miR-4659a-3p, hsa-miR-6722-3p,
hsa-miR-6514-3p, hsa-miR-548v, hsa-miR-7113-3p, hsa-let-7f-5p, hsa-miR-4772-3p, hsa-miR-4284, hsa-miR-5196-5p, hsa-miR-2276-5p, hsa-miR-1247-3p, hsa-miR-548f-5p, hsa-miR-4434, hsa-miR-146a-5p, hsa-miR-6127, hsa-miR-4421, hsa-miR-378a-5p, hsa-miR-6719-3p, hsa-miR-4271, hsa-miR-199a-5p, hsa-miR-1257, hsa-miR-518e-5p, hsa-miR-3165, hsa-miR-5088-3p, hsa-miR-6867-3p, hsa-miR-34a-5p, hsa-miR-6506-5p,
hsa-miR-4448, hsa-miR-3145-5p, hsa-miR-3162-3p, hsa-miR-377-3p, hsa-miR-7974, hsa-miR-5584-3p, hsa-miR-490-5p, hsa-miR-3978, hsa-miR-122-5p, hsa-miR-558, hsa-miR-561-5p, hsa-miR-181b-5p, hsa-miR-548d-3p, hsa-miR-103b, hsa-miR-4278, hsa-miR-8073, hsa-miR-223-5p, hsa-miR-1237-5p, hsa-miR-224-3p, hsa-miR-4687-3p, hsa-miR-92a-2-5p, hsa-miR-142-3p, hsa-miR-4716-5p, hsa-miR-4791, hsa-miR-1277-5p,
hsa-miR-192-5p, hsa-miR-6129, hsa-miR-6511b-5p, hsa-miR-298, hsa-miR-342-3p, hsa-miR-4257, hsa-miR-424-3p, hsa-miR-28-5p, hsa-miR-4722-3p, hsa-miR-6499-3p, hsa-miR-3912-5p, hsa-miR-4728-5p, hsa-miR-6817-3p, hsa-miR-4282, hsa-miR-29a-5p, hsa-miR-548ar-3p, hsa-miR-219a-2-3p, hsa-miR-380-5p, hsa-miR-219b-3p, hsa-miR-6787-3p, hsa-miR-8079, hsa-miR-146b-3p, hsa-miR-6132, hsa-miR-3190-3p, hsa-let-7g-5p,
hsa-miR-593-3p, hsa-miR-301b-3p, hsa-miR-6868-5p, hsa-miR-1271-5p, hsa-miR-371b-5p, hsa-miR-4258, hsa-miR-620
